# milk ejection reflex

Organism: Sus scrofa
Source: Gene Ontology annotations
Aspect: biological process
Evidence codes: IEA electronic annotation; ISS sequence or structural similarity

A reflex that occurs in response to suckling, beginning with a nerve impulse from a receptor in the mammary gland and ending with the ejection of milk from the gland. Signaling never reaches a level of consciousness.

Genes annotated directly (1):
- OXTR (oxytocin receptor): involved in, IEA; ISS

Identifier: GO:0060156
Synonyms: milk ejection
Parent terms: is a body fluid secretion; is a secretion by tissue; is a reflex; part of lactation
